PKM (pyruvate kinase M1/2)
Homo sapiens, PTMsigDB

Category: kinase substrate sites curated by PhosphoSitePlus

Substrates and sites (7):
- AKT1S1 (AKT1 substrate 1): S203; S202
- MDM2 (MDM2 proto-oncogene): T351; S166
- MYL2 (myosin light chain 2): Y118
- RBBP8 (RB binding protein 8, endonuclease): T126
- SNAP23 (synaptosome associated protein 23): S95
- SREBF1 (sterol regulatory element binding transcription factor 1): T59
- STAT3 (signal transducer and activator of transcription 3): Y705
